# macrophage

Organism: Homo sapiens
Source: Harmonizome dataset GeneRIF Biological Term Annotations
Set type: biological term
Association: gene-biological term associations from literature-supported statements describing functions of genes
Measurement: association by literature curation

Relatively long-lived phagocytic cell of mammalian tissues, derived from blood monocyte. Macrophages from different sites have distinctly different properties. Main types are peritoneal and alveolar macrophages, tissue macrophages (histiocytes), Kupffer cells of the liver, and osteoclasts. In response to foreign materials may become stimulated or activated. Macrophages play an important role in killing of some bacteria, protozoa, and tumour cells, release substances that stimulate other cells of the immune system, and are involved in antigen presentation. May further differentiate within chronic inflammatory lesions to epithelioid cells or may fuse to form foreign body giant cells or Langhans giant cells. (BRENDA Tissue and Enzyme Source Ontology, BTO_0000801)

Genes (431):
ABCA1 ABCA10 ABCB1 ABCG1 ABCG4 ACAT1 ACE2 ACKR3 ADCYAP1R1 ADIPOQ ADIPOR1 ADIPOR2 ADORA2A AEBP1 AGER AHSG AIF1 AIM2 AKT1 AKT2 ALOX15 ANGPTL2 ANXA6 APCS APOA1
APOBR APOE ATF1 ATP9B AZU1 BAD BCAR1 BCL2 BCL2L1 BCL3 BIRC5 BLVRA BMP2 BSG CALCA CAMK2B CAMK4 CAMP CAV1 CCL11 CCL2 CCL20 CCL3 CCL4 CCL5
CCL8 CCN2 CCN3 CCN4 CCNT1 CCR1 CCR2 CCR5 CCR7 CD14 CD163 CD209 CD300LF CD36 CD4 CD40 CD40LG CD47 CD5L CD68 CD74 CD8A CDK5 CDK5R1 CDKN1A
CDKN1B CEBPA CEBPB CHI3L1 CHIT1 CLEC4E CLEC6A CMA1 CNR2 COL3A1 COL6A3 COPS5 CORT CREB1 CREBBP CREM CRP CSF1 CSF1R CSF2 CTNNB1 CTSD CXCL12 CXCL8 CXCL9
CXCR2 CXCR3 CXCR4 CYBB CYP27B1 CYP2S1 DCN DCT DDIT3 DDR1 DDT DEFB103B DEFB4A DGKG DNM2 DUSP1 DUSP5 E2F6 EBAG9 EDN1 EDN2 EGFR ELANE ELMO1 ENG
EP300 EPRS1 EPS8 ERBB2 ETS1 ETV3 F2RL1 F3 FABP4 FAS FASLG FEM1A FES FGF18 FGL2 FMNL1 FN1 FOXO1 FOXO3 FTMT FURIN GAB3 GAS6 GBA1 GC
GDF15 GDF5 GPBAR1 GPC3 GPNMB GRK2 GRN GSK3B HAMP HEXB HGF HIF1A HLA-B HMGB1 HMOX1 HP HPSE HSF1 HSPB1 HSPD1 HTR2A HTR2B HTR7 ICAM1 IDO1
IFNG IGF1 IKBKE IL10 IL11 IL12B IL13 IL15 IL17A IL17D IL18 IL1A IL1B IL21 IL23A IL3 IL6 ILK INPPL1 IRAK1 IRF4 IRF5 IRF8 ITGA1 ITGA3
ITGA5 ITGA6 ITGAM ITGAV ITGB1 ITGB2 ITGB3 ITGB4 JAG1 JUN JUND KCNA5 KDR KIF9 KIR3DL1 KLF4 KLRK1 LCAT LEP LEPR LGALS1 LIF LILRB1 LILRB4 LIPA
LPL LRP1 LYNX1 LYZ MAFB MAP2K1 MAP2K2 MAP2K6 MAPK1 MAPK14 MAPK3 MAPK7 MAPK8 MCL1 MEFV MERTK MFGE8 MICA MICB MIF MIR106A MIR125B1 MIR125B2 MIR132 MIR17
MIR17HG MIR20A MIR21 MIR26A1 MIR26A2 MIR451A MITF MMP1 MMP12 MMP14 MMP2 MMP3 MMP8 MMP9 MRC1 MRC2 MS4A2 MSR1 MST1 MST1R MTOR MUC16 MYD88 NAGA NAMPT
NCEH1 NCOA3 NDUFA13 NFAT5 NFE2L2 NFKB1 NME1 NODAL NOS2 NOTCH1 NPR1 NR1D1 NR1H2 NR1H3 NR2C2 NR4A1 NR4A2 NR4A3 NRG1 NTN1 OSBPL8 P2RX4 PAEP PANX1 PBK
PCSK5 PDGFA PDGFD PDGFRB PDP1 PEBP1 PECAM1 PF4 PIK3CG PIN1 PLA2G10 PLA2G2A PLA2G4A PLA2G4C PLAU PLAUR PLGRKT PLIN2 PLTP PON1 PON2 PPARA PPARD PPARG PRKAA1
PRKAB1 PRKCE PRKD1 PROS1 PTAFR PTEN PTGER1 PTGER4 PTGS2 PTHLH PTPN1 PTPN22 PTPN6 PTPRC PTX3 QKI RAC1 RAC2 RB1 RETN RGCC RHOA RTN4 SCAP SCD
SCN5A SELE SELENOS SELP SERPINF1 SFTPA1 SFTPA2 SHPK SLC11A1 SLC23A2 SLC40A1 SLC9A1 SOCS3 SP1 SP3 SPHK1 SPI1 SPP1 SREBF1 SREBF2 ST6GAL1 STAB1 STAR STARD3 STAT1
STAT3 STAT5B STAT6 STK11 SYK TAC1 TACR1 TERT TGFB1 TGFB2 TGFBI TGM2 THBS1 TICAM1 TIMP1 TIRAP TLR2 TLR4 TLR5 TLR7 TNF TNFAIP3 TNFRSF11B TNFRSF1A TNFRSF6B
TNFSF10 TNFSF11 TNFSF13B TP53 TREM1 TREM2 TRIB3 TRPM2 TSC22D3 TSPO TXN TXNIP TYROBP UCP2 UNC13D VCAM1 VEGFA VEGFC VENTX VIPR2 VSIG4 WNT5A XDH YBX1 ZBP1
ZC3H12A ZC3H12B ZC3H12C ZC3H12D ZFP36 ZNF175
